Organism: Homo sapiens
Source: Enrichr library lncHUB lncRNA Co-Expression
Set type: genes whose expression correlates most with the named gene across public RNA-seq samples
Resource: https://amp.pharm.mssm.edu/lnchub/

Genes (100):
PRRC2C OR2AG2 ANKRD36 OR52B6 ZNF875 UBN2 ETDC SPDYE16 NUTM2B GABPB2 USP17L10 USP17L25 ANKMY1 YLPM1 USP17L21 BTBD19 FAM24A ZNF527 NME9 DEFB130B PBOV1 USP17L22 TAS2R4 PRSS37 ALMS1
OR4F21 USP17L13 TCF7L2 USP17L18 PRDM2 ASB14 KIAA1328 DEFB130A POLR2A DIP2C-AS1 SPDYE2B KCNC4 USP17L29 SPDYE2 LMLN PDX1 CAMK2N1 OR2AG1 TAS2R3 SPDYE5 ZNF235 CCDC97 SPDYE21 ANKRD36B OR1E2
SPDYE1 KMT2C USP17L7 SPIN2A GPR21 NUTM2E USP17L19 OR2AE1 DEFB108B ZNF793 USP17L5 TAS2R50 CDR1 SPATA31G1 PHF3 WAC XYLB PLBD2 PABIR2 MTRNR2L7 PRSS48 NCR3LG1 C11orf65 USP17L12 TAB2
USP17L11 USP17L23 KMT2E USP17L28 USP17L17 NUTM2A USP17L26 USP17L15 USP17L27 NUTM2G H2BC18 USP17L20 DSPP OCLM USP17L30 ZNF571 USP17L24 PLEKHS1 ZNF264 ATF7 NBPF19 C11orf42 GATAD2B OR1L6 ABO

Gene list: LINC01613
